Gene set: Bone cancer
Species: Homo sapiens
Database: Enrichr library Jensen DISEASES
Set type: genes associated with a disease
Resource: http://diseases.jensenlab.org/

Genes (10):
- CTNNB1 (catenin beta 1)
- EGR2 (early growth response 2)
- GNAS (GNAS complex locus)
- IDH1 (isocitrate dehydrogenase (NADP(+)) 1)
- IDH2 (isocitrate dehydrogenase (NADP(+)) 2)
- KIT (KIT proto-oncogene, receptor tyrosine kinase)
- PTCH1 (patched 1)
- SRP14 (signal recognition particle 14)
- TARDBP (TAR DNA binding protein)
- TP53 (tumor protein p53)
